Gene set: FRG1
Species: Homo sapiens
Database: Harmonizome dataset Pathway Commons Protein-Protein Interactions
Description: FSHD region gene 1. This gene maps to a location 100 kb centromeric of the repeat units on chromosome 4q35 which are deleted in facioscapulohumeral muscular dystrophy (FSHD). It is evolutionarily conserved and has related sequences on multiple human chromosomes but DNA sequence analysis did not reveal any homology to known genes. In vivo studies demonstrate the encoded protein is localized to the nucleolus. [provided by RefSeq, Jul 2008] (NCBI Entrez Gene Database, 2483)
Link: http://www.ncbi.nlm.nih.gov/gene/2483
Set type: interacting protein
Association: protein-protein associations from low-throughput or high-throughput protein-protein interaction data
Measurement: association by data aggregation

Genes (140):
SF3A1, RBM4, MYH2, HNRNPF, XIRP1, FYTTD1, IQCB1, RMP64, SACS, SUPT16H, HERC1, VIPAS39, CROCC, PPIH, PRPF31, RNPC3, UPF1, GIPC1, PCM1, CELF2, MAP2, LAGE3, OGT, OTUD4, LSM4,
DDX47, CWC22, CSNK1D, MYBBP1A, HSD17B4, CAMSAP3, NOL8, BANF1, LSM6, PTBP3, HLTF, PTBP1, ZMAT5, MAGOH, HMMR, PUF60, NAA38, RRP15, TMEM33, TAF15, RB1CC1, HNRNPUL1, CTNNB1, CSNK1A1, HSPB1,
PRPF4, TEX15, SNRNP48, H1-4, VPS33B, IQGAP3, FAM110B, PIMREG, PUM1, LSM2, RALY, TRIM33, HSP90AA1, CLASP2, BBS9, SCN3A, GSK3B, TUT1, HNF4A, SRBD1, XRCC5, CELF1, ELAVL1, CAMSAP2, CDC14A,
SACK1H, MSH6, DYNLL2, RPF2, AXIN1, PTBP2, HECW2, TENT4A, RBM14, CTNNA1, MEPCE, FLII, LSM7, HIRA, KLHL40, ERI2, AIMP2, PHF5A, CDK17, CMSS1, PDCD7, LARS1, SUMO2, STIP1, SACK1D,
CCDC77, PCMTD2, ADGRV1, APC, ARHGEF2, SETX, BACH1, GRIA4, CAND1, LRRFIP2, TMTC2, HNRNPH1, PRPF3, CSNK1E, SF3B2, TARDBP, XPC, TRIM21, UNC45A, RBMS1, PLEC, HSPA1B, YWHAH, TCF20, SART3,
CDC42EP1, RBPMS, SRRM1, RRP36, SUGP2, MATR3, XRCC6, DIAPH3, ARHGEF17, EIF4G2, CCNT1, SF3B1, NARF, ENKD1, UBC
